# prdx2

Organism: Homo sapiens
Source: Harmonizome dataset GeneRIF Biological Term Annotations
Set type: biological term
Association: gene-biological term associations from literature-supported statements describing functions of genes
Measurement: association by literature curation

peroxiredoxin 2. This gene encodes a member of the peroxiredoxin family of antioxidant enzymes, which reduce hydrogen peroxide and alkyl hydroperoxides. The encoded protein plays an antioxidant protective role in cells, and it may contribute to the antiviral activity of CD8(+) T-cells. The crystal structure of this protein has been resolved to 2.7 angstroms. This protein prevents hemolytic anemia from oxidative stress by stabilizing hemoglobin, thus making this gene a therapeutic target for patients with hemolytic anemia. This protein may have a proliferative effect and play a role in cancer development or progression. Related pseudogenes have been identified on chromosomes 5, 6, 10 and 13. [provided by RefSeq, Mar 2013] (NCBI Entrez Gene Database, 7001)

Genes (11):
- AZGP1 (alpha-2-glycoprotein 1, zinc-binding)
- CFL1 (cofilin 1)
- FKBP4 (FKBP prolyl isomerase 4)
- PPIA (peptidylprolyl isomerase A)
- PRDX1 (peroxiredoxin 1)
- PRDX2 (peroxiredoxin 2)
- PRDX3 (peroxiredoxin 3)
- PRDX6 (peroxiredoxin 6)
- S100A11 (S100 calcium binding protein A11)
- SERPINF1 (serpin family F member 1)
- TOP2B (DNA topoisomerase II beta)
